Organism: Xenopus laevis
Source: Xenbase phenotype annotations

Genes whose perturbation gives this phenotype (2):
- dkk1.L (dickkopf WNT signaling pathway inhibitor 1 L homeolog): mRNA injection PMID:17507400
- dkk1.S (dickkopf WNT signaling pathway inhibitor 1 S homeolog): mRNA injection PMID:17507400

Phenotype: increased size of the liver
An increase in the size of the liver.
Identifier: XPO:0130151
Synonyms: enlarged liver
